Organism: Xenopus tropicalis
Source: Alliance of Genome Resources disease annotations
Evidence codes: IEA electronic annotation

Associated genes (2):
- cd68 (CD68 molecule): marker via orthology, IEA based on CD68 (Hsa)
- dmbt1l (deleted in malignant brain tumors 1 protein like): marker via orthology, IEA based on CD163 (Hsa)

Disease: diverticulitis of colon
A colonic disease characterized by the formation and inflammation of diverticula within the colon wall.
Identifier: DOID:13254
Synonyms: colonic diverticular disease; colonic diverticulitis
Parent terms: is a colonic disease; is a diverticulitis; is a Colonic Diverticulosis
